cytosolic ribosome
Gallus gallus, Gene Ontology annotations

A ribosome located in the cytosol.

Identifier: GO:0022626
Parent terms: is a ribosome; part of cytosol
Child terms with annotated genes: cytosolic large ribosomal subunit (37); cytosolic small ribosomal subunit (25)
Aspect: cellular component
Evidence codes: IBA biological aspect of ancestor; IEA electronic annotation

Genes annotated directly (7):
- LOC101747587 (polyubiquitin-C-like): is active in, IBA
- PELO (pelota mRNA surveillance and ribosome rescue factor): is active in, IBA; IEA
- RPS10 (ribosomal protein S10): located in, IEA | part of, IEA
- RPS16 (ribosomal protein S16): located in, IEA | part of, IEA
- RPS20 (ribosomal protein S20): located in, IEA | part of, IEA
- RPS27A (ribosomal protein S27a): is active in, IBA
- UBA52 (ubiquitin A-52 residue ribosomal protein fusion product 1): is active in, IBA

Genes annotated directly: part of, IEA (30):
RPS15A RPS3A RPS6 RPL5 RPL35 RPL7 RPS11 RPL4 RPLP0 RPL21 RPL18A RPL23 RPL19 RPL23A RPS12 RPL14 RPL12 RPL10A RPL9 RPL8 RPL6 RPL27A RPS2 RPL15 RPL13
RPL37 RPS13 RPS7 RPS24 RPL29

Genes annotated directly: located in, IEA (11):
- LOC107049046 (60S ribosomal protein L17)
- LOC107055485 (60S ribosomal protein L17-like)
- RPS17 (ribosomal protein S17)
- RPS21 (ribosomal protein S21)
- RPS23 (ribosomal protein S23)
- RPS26 (ribosomal protein S26)
- RPS28 (ribosomal protein S28)
- RPS29 (ribosomal protein S29)
- RPS3 (ribosomal protein S3)
- RPS8 (ribosomal protein S8)
- SLC37A4 (solute carrier family 37 member 4)

Genes annotated directly: is active in, IEA (13):
- ASCC2 (activating signal cointegrator 1 complex subunit 2)
- RNF10 (ring finger protein 10)
- RPL3 (ribosomal protein L3)
- LTN1 (listerin E3 ubiquitin protein ligase 1)
- ASCC3 (activating signal cointegrator 1 complex subunit 3)
- RNF25 (ring finger protein 25)
- RIOK3 (RIO kinase 3)
- RNF14 (ring finger protein 14)
- GCN1 (GCN1, eIF2 alpha kinase activator homolog)
- GSPT2 (G1 to S phase transition 2)
- NEMF (nuclear export mediator factor)
- EEF1A1 (eukaryotic translation elongation factor 1 alpha 1)
- ABCE1 (ATP binding cassette subfamily E member 1 (L blood group))

Further genes annotated to more specific terms (20):
- RPL26
- RPL10L (ribosomal protein L10-like)
- RPL27 (ribosomal protein L27)
- RPS4Y1 (ribosomal protein S4 Y1)
- RPL31 (ribosomal protein L31)
- RPS14 (ribosomal protein S14)
- RPLP1 (ribosomal protein lateral stalk subunit P1)
- RPL36A (ribosomal protein L36a)
- RPS15 (ribosomal protein S15)
- RPSA2 (ribosomal protein SA)
- RPL7A (ribosomal protein L7a)
- RPL36 (ribosomal protein L36)
- RPS27L (ribosomal protein S27 like)
- RPL39L (ribosomal protein L39 like)
- RPLP2 (ribosomal protein lateral stalk subunit P2)
- RPL35A (ribosomal protein L35a)
- RPL37A (ribosomal protein L37a)
- RPL30 (ribosomal protein L30)
- DHX29 (DExH-box helicase 29)
- RPS27 (ribosomal protein S27)
